Organism: Mus musculus
Source: TFLink, small-scale evidence

Targets (7):
- Rbl2 (RB transcriptional corepressor like 2): inferred by curator [TRRUST]; PMID 11884591, 29087512
- Bcl2l11 (BCL2 like 11): inferred by curator [TRRUST]; PMID 29087512, 21858169
- Ppargc1a (peroxisome proliferative activated receptor, gamma, coactivator 1 alpha): inferred by curator [TRRUST]; PMID 17390079, 29087512
- Anxa8 (annexin A8): inferred by curator [TRRUST]; PMID 19376120, 29087512
- Ccnd1 (cyclin D1): inferred by curator [TRRUST]; PMID 12391153, 29087512
- Ccnd2 (cyclin D2): inferred by curator [TRRUST]; PMID 12391153, 29087512
- Gadd45a (growth arrest and DNA-damage-inducible 45 alpha): inferred by curator [TRRUST]; PMID 12048180, 29087512

Transcription factor: Foxo4 (forkhead box O4)
